Organism: Danio rerio
Source: Gene Ontology annotations
Aspect: biological process
Evidence codes: IEA electronic annotation; ISS sequence or structural similarity

Genes annotated directly (5):
- st14 (ST14 transmembrane serine protease matriptase): involved in, IEA
- tmprss15 (transmembrane serine protease 15): involved in, IEA
- nell2a (neural EGFL like 2a): involved in, ISS
- tdrd9 (tudor domain containing 9): involved in, ISS
- st14a (ST14 transmembrane serine protease matriptase a): involved in, IEA

Further genes annotated to more specific terms (24):
- bmb (brambleberry)
- bncr (bouncer)
- ccdc136b (coiled-coil domain containing 136b)
- cecr2 (CECR2 histone acetyl-lysine reader)
- dchs1b (dachsous cadherin-related 1b)
- irag2 (inositol 1,4,5-triphosphate receptor associated 2)
- izumo1 (izumo sperm-egg fusion 1)
- si:zfos-1505d6.3 (si:zfos-1505d6.3)
- slc39a9 (solute carrier family 39 member 9)
- slmapb (sarcolemma associated protein b)
- spaca6 (sperm acrosome associated 6)
- tmem81 (transmembrane protein 81)
- trpc2a (transient receptor potential cation channel subfamily C member 2a)
- trpc3 (transient receptor potential cation channel, subfamily C, member 3)
- trpc6b (transient receptor potential cation channel, subfamily C, member 6b)
- zp2.1 (zona pellucida glycoprotein 2, tandem duplicate 1)
- zp2.3 (zona pellucida glycoprotein 2, tandem duplicate 3)
- zp2.5 (zona pellucida glycoprotein 2, tandem duplicate 5)
- zp2.6 (zona pellucida glycoprotein 2, tandem duplicate 6)
- zp3.1 (zona pellucida glycoprotein 3, tandem duplicate 1)
- zp3.2 (zona pellucida glycoprotein 3, tandem duplicate 2)
- zp3a.1 (zona pellucida glycoprotein 3a, tandem duplicate 1)
- zp3c (zona pellucida glycoprotein 3c)
- zp3d.2 (zona pellucida glycoprotein 3d tandem duplicate 2)

GO term: fertilization
The union of gametes of opposite sexes during the process of sexual reproduction to form a zygote. It involves the fusion of the gametic nuclei (karyogamy) and cytoplasm (plasmogamy).
Identifier: GO:0009566
Synonyms: syngamy
Parent terms: is a reproductive process; part of sexual reproduction
Child terms with annotated genes: single fertilization (24)
